# GTPase complex

Organism: Macaca mulatta
Source: Gene Ontology annotations
Aspect: cellular component
Evidence codes: IEA electronic annotation

A protein complex which is capable of GTPase activity.

Genes annotated directly: part of, IEA (4):
HRAS, RAB3GAP1, RAB3GAP2, SOS1

Further genes annotated to more specific terms (39):
GNG2, GNAQ, GNAT3, GPR88, GNG13, GNA15, GNG5, GNG11, GNAI2, GNB1, GNA13, GNB2, GNAO1, GNB4, GNG10, RRAGC, GNAL, GNG7, DACT3, RRAGA, GNGT1, DNAJC25, GNAT1, GNG4, GNG3,
GNB3, GNAI1, GNAI3, GNA14, LOC694289, RRAGD, GNGT2, GNAT2, GNA12, GNG12, RRAGB, GNAZ, GNB5, GNA11

Identifier: GO:1905360
Parent terms: is a catalytic complex
Child terms with annotated genes: heterotrimeric G-protein complex (35); Gtr1-Gtr2 GTPase complex (4)
